Organism: Homo sapiens
Source: Harmonizome dataset GO Molecular Function Annotations 2015
Set type: molecular function

Genes (38):
ESD AMDHD2 OARD1 BRMS1L AADAC SIRT6 MACROD1 NDST1 PIGL NDST4 NDST3 HDAC2 SIRT2 ATXN3L HDAC10 HDAC6 CES1 HDAC9 HDAC1 HDAC3 HDAC7 SIRT7 SIRT1 HDAC4 HDAC11
HDAC8 HDAC5 SALL1 BRMS1 MTA2 SIN3B MACROD2 CES2 NACC2 SIRT3 SUDS3 SIRT4 SIN3A

Set: deacetylase activity
Catalysis of the hydrolysis of an acetyl group or groups from a substrate molecule. (Gene Ontology, GO_0019213)
Link: http://amigo.geneontology.org/amigo/term/GO:0019213
